phosphatidyltransferase activity
Dictyostelium discoideum, Gene Ontology annotations

Catalysis of the reaction involving the transfer of a phosphatidate (otherwise known as diacylglycerol 3-phosphosphate) group.

Identifier: GO:0030572
Parent terms: is a phosphotransferase activity, for other substituted phosphate groups
Child terms with annotated genes: cardiolipin synthase activity (1)
Aspect: molecular function
Evidence codes: IEA electronic annotation

Genes annotated directly (1):
- DDB_G0284687 (phospholipase D): enables, IEA
